Organism: Homo sapiens
Source: Harmonizome dataset DISEASES Text-mining Gene-Disease Association Evidence Scores
Set type: disease
Association: gene-disease associations from automated text-mining of biomedical literature
Measurement: association by text-mining

Genes (9):
BRAF, MARK3, IDH1, GNAS, NF1, FTL, FTH1, SST, IDH2

Gene list: pilocytic astrocytoma of cerebellum
